GO term: phagocytic vesicle
Species: Sus scrofa
Database: Gene Ontology annotations
Description: A membrane-bounded intracellular vesicle that arises from the ingestion of particulate material by phagocytosis.
Identifier: GO:0045335
Synonyms: phagosome
Parent terms: is a endocytic vesicle
Child terms with annotated genes: phagocytic vesicle membrane (51); early phagosome (6); phagolysosome (3)
Aspect: cellular component
Evidence codes: IBA biological aspect of ancestor; IEA electronic annotation; ISS sequence or structural similarity

Genes annotated directly (10):
- MPO (myeloperoxidase): is active in, IEA
- RAB11A (RAB11A, member RAS oncogene family): located in, ISS; IEA
- RAB11FIP5 (RAB11 family interacting protein 5): is active in, IBA
- RAB14 (RAB14, member RAS oncogene family): located in, IEA; ISS | is active in, IBA
- RAB32 (RAB32, member RAS oncogene family): is active in, IBA | located in, IEA; ISS
- RAB34 (RAB34, member RAS oncogene family): is active in, IBA | located in, ISS; IEA
- RAB5A (RAB5A, member RAS oncogene family): located in, ISS; IEA
- RAB7B (RAB7B, member RAS oncogene family): is active in, IBA | located in, IEA
- RAB9A (RAB9A, member RAS oncogene family): is active in, IBA | located in, IEA
- RAB9B (RAB9B, member RAS oncogene family): is active in, IBA | located in, IEA

Genes annotated directly: located in, IEA (43):
RAB43 STX4 AMBRA1 TLR7 SRGAP2 STXBP4 STXBP2 RAB20 ATG14 LAMP1 BECN1 KIF5B CTSS TLR8 UNC93B1 ACTG1 CDC42EP4 SLAMF1 CORO1A MTOR RAB8B CDC42EP2 ZDHHC5 SCIMP UVRAG
RAB8A WAS CLCN3 VAMP4 PIK3C3 RAB39A LRRK2 VPS26B ZYX TLR9 STX12 TCIRG1 LOC100622718 CDC42 STXBP3 RAB23 ABCA1 RAB38

Further genes annotated to more specific terms (38):
- A0A8W4FLU3
- ADAM8 (ADAM metallopeptidase domain 8)
- APPL2 (adaptor protein, phosphotyrosine interacting with PH domain and leucine zipper 2)
- DNAJC27 (DnaJ heat shock protein family (Hsp40) member C27)
- DNM2 (dynamin 2)
- DNM3 (dynamin 3)
- HVCN1 (hydrogen voltage gated channel 1)
- INPP5B (inositol polyphosphate-5-phosphatase B)
- K7GLN3
- LAMP2 (lysosomal associated membrane protein 2)
- LOC100513601
- LOC100626428 (BOLA class I histocompatibility antigen, alpha chain BL3-7)
- MPEG1 (macrophage expressed 1)
- OCRL (OCRL inositol polyphosphate-5-phosphatase)
- PIKFYVE (phosphoinositide kinase, FYVE-type zinc finger containing)
- PIP4P1 (phosphatidylinositol-4,5-bisphosphate 4-phosphatase 1)
- PIP4P2 (phosphatidylinositol-4,5-bisphosphate 4-phosphatase 2)
- RAB10 (RAB10, member RAS oncogene family)
- RAB11B (RAB11B, member RAS oncogene family)
- RAB22A (RAB22A, member RAS oncogene family)
- RAB29 (RAB29, member RAS oncogene family)
- RAB31 (RAB31, member RAS oncogene family)
- RAB7A (RAB7A, member RAS oncogene family)
- RILP (Rab interacting lysosomal protein)
- SLA-1
- SLA-2 (swine leukocyte antigen complex, class I, member 2)
- SLA-3 (swine leukocyte antigen complex, class I, member 3)
- SLA-6 (swine leukocyte antigen complex, class I, member 6)
- SLA-7 (swine leukocyte antigen complex, class I, member 7)
- SLA-8 (swine leukocyte antigen complex, class I, member 8)
- SLC11A1 (solute carrier family 11 member 1)
- SLC15A2 (solute carrier family 15 member 2)
- SLC48A1 (solute carrier family 48 member 1)
- SLC9A9 (solute carrier family 9 member A9)
- SYK (spleen associated tyrosine kinase)
- SYT7 (synaptotagmin 7)
- TAPBP (TAP binding protein)
- TLR2 (toll like receptor 2)
